keratinocyte development
Canis lupus familiaris, Gene Ontology annotations

The process whose specific outcome is the progression of a keratinocyte over time, from its formation to the mature structure.

Identifier: GO:0003334
Parent terms: is a epithelial cell development; part of keratinocyte differentiation
Aspect: biological process
Evidence codes: IEA electronic annotation

Genes annotated directly: involved in, IEA (5):
- EXPH5 (exophilin 5)
- IFT22 (intraflagellar transport 22)
- IFT27 (intraflagellar transport 27)
- KDF1 (keratinocyte differentiation factor 1)
- PLEC (plectin)
